phagocytosis (GO:0006909)
Caenorhabditis elegans, WormEnrichr library Coexpression Predicted GO Biological Process 2018

Set type: genes predicted for the term from their co-expression with genes already linked to it

Genes (150):
- daf-5 (Ski protein homolog)
- trp-2 (Transient receptor ion channel domain-containing protein)
- sma-9 (Transcription factor sma-9)
- olrn-1 (G_PROTEIN_RECEP_F1_2 domain-containing protein)
- sta-1 (Signal transducer and activator of transcription 1)
- ncr-1 (NPC intracellular cholesterol transporter 1 homolog 1)
- sqst-1 (ZZ-type domain-containing protein)
- gpa-7 (Guanine nucleotide-binding protein alpha-7 subunit)
- nhr-6 (Nuclear hormone receptor family member nhr-6)
- F56D2.5 (RBR-type E3 ubiquitin transferase)
- cebp-1 (CCAAT/enhancer-binding protein homolog 1)
- unc-16 (JNK-interacting protein)
- atf-7 (Transcription factor atf-7)
- camt-1 (Calmodulin-binding transcription activator homolog 1)
- gpb-1 (Guanine nucleotide-binding protein subunit beta-1;WD_REPEATS_REGION domain-containing protein)
- C33A11.2 (Aa_trans domain-containing protein)
- clp-4 (Calpain clp-4)
- unc-2 (Voltage-dependent calcium channel type A subunit alpha-1)
- irg-2 (Protein irg-2)
- cit-1.2 (Cyclin-T1.2)
- lpin-1 (LNS2/PITP domain-containing protein)
- C18B2.4 (GRAM domain-containing protein)
- siah-1 (E3 ubiquitin-protein ligase siah-1)
- pkc-1 (Protein kinase C;Protein kinase C-like 1B)
- ppm-2 (putative protein phosphatase 2C T23F11.1)
- trk-1 (Protein kinase domain-containing protein)
- ckr-2 (G-protein coupled receptors family 1 profile domain-containing protein)
- hda-4 (Histone deacetylase 4)
- mef-2 (MEF2 transcription factor homolog)
- Y43C5A.3 (FIP (Fungus-Induced Protein) Related)
- C24A8.6 (G-protein coupled receptors family 1 profile domain-containing protein)
- ist-1 (IRS-type PTB domain-containing protein)
- F18H3.4 (Lebercilin domain-containing protein)
- ulp-4 (Ubiquitin-like protease 4)
- cab-1 (Protein cab-1)
- F53B1.8 (Solute carrier organic anion transporter family member)
- ckk-1 (Calcium/calmodulin-dependent protein kinase kinase)
- epg-9 (Autophagy-related protein 101)
- rrf-2 (RNA-directed RNA polymerase)
- parg-2 (Poly(ADP-ribose) glycohydrolase 2)
- catp-1 (Cation-transporting P-type ATPase N-terminal domain-containing protein)
- ipla-2 (Intracellular phospholipase A2)
- nhx-4 (Sodium/hydrogen exchanger)
- acl-12 (Putative 1-acyl-sn-glycerol-3-phosphate acyltransferase acl-12)
- ftt-2 (14-3-3 domain-containing protein;14-3-3-like protein 2)
- C18B12.4 (RING-type domain-containing protein)
- drap-1 (Transcription factor CBF/NF-Y/archaeal histone domain-containing protein)
- F43C11.7 (RING-type domain-containing protein)
- hlh-11 (Helix-loop-helix protein 11)
- daf-14 (Smad-related protein daf-14)
- plpp-1.1 (Phosphatidic acid phosphatase type 2/haloperoxidase domain-containing protein)
- nog-1 (Nucleolar GTP-binding protein 1)
- acl-14 (Phospholipid/glycerol acyltransferase domain-containing protein)
- plin-1 (Perilipin-1 homolog)
- marc-5 (RING-CH-type domain-containing protein)
- aat-5 (Amino Acid Transporter)
- syx-2 (Putative syntaxin-2)
- lin-59 (putative histone-lysine N-methyltransferase lin-59)
- hlh-30 (Helix-loop-helix protein 30)
- kgb-2 (Stress-activated protein kinase JNK)
- alx-1 (Apoptosis-linked gene 2-interacting protein X 1)
- tax-6 (Serine/threonine-protein phosphatase 2B catalytic subunit)
- swt-6 (Sugar transporter SWEET)
- gid-2 (RING-Gid-type domain-containing protein)
- ftn-1 (Ferritin)
- mgl-2 (G-protein coupled receptors family 3 profile domain-containing protein)
- sma-4 (Dwarfin sma-4;MH2 domain-containing protein)
- nipi-3 (Protein nipi-3)
- lig-4 (DNA ligase IV)
- lgg-2 (Protein lgg;Protein lgg-2)
- unc-108 (Ras-related protein Rab-2)
- clec-264 (C-type lectin domain-containing protein)
- F21D12.3 (Amino acid transporter transmembrane domain-containing protein)
- gbb-1 (G-protein coupled receptors family 3 profile domain-containing protein;Gamma-aminobutyric acid type B receptor subunit 1)
- ippk-1 (Inositol-pentakisphosphate 2-kinase)
- cyp-33C7 (CYtochrome P450 family)
- gpcp-1 (Putative glycerophosphocholine phosphodiesterase GPCPD1 homolog 1)
- yap-1 (Yes-associated protein homolog 1)
- plc-1 (1-phosphatidylinositol 4,5-bisphosphate phosphodiesterase epsilon-1;Phosphoinositide phospholipase C)
- hif-1 (Hypoxia-inducible factor 1;PAS domain-containing protein)
- dlk-1 (Mitogen-activated protein kinase kinase kinase dlk-1)
- exc-5 (DH domain-containing protein)
- unc-64 (Syntaxin-1A homolog)
- M03C11.1 (Protein kinase domain-containing protein)
- zfp-1 (Zinc finger protein zfp-1)
- pde-3 (Phosphodiesterase;putative 3',5'-cyclic phosphodiesterase pde-3)
- adss-1 (Adenylosuccinate synthetase)
- cup-16 (uncharacterized protein)
- tli-1 (CUE domain-containing protein)
- dyn-1 (Dynamin)
- unc-57 (Endophilin-A homolog)
- klc-2 (Kinesin light chain)
- mak-2 (MAP kinase-activated protein kinase mak-2)
- fbxl-1 (F-box/LRR-repeat protein fbxl-1)
- fat-3 (Delta(6)-fatty-acid desaturase fat-3;Fatty acid desaturase domain-containing protein)
- cyp-34A5 (CYtochrome P450 family)
- ptl-1 (Microtubule-associated protein)
- nhr-3 (Nuclear hormone receptor family member nhr-3)
- twk-7 (TWiK family of potassium channels protein 7)
- tbc-14 (TBC1 domain family member 15)
- rabr-2 (Ras-related protein Rab-44)
- slc-36.5 (Amino acid transporter transmembrane domain-containing protein)
- unc-94 (Tropomodulin)
- zip-2 (Transcription factor zip-2)
- zip-9 (BZIP domain-containing protein)
- let-23 (Receptor tyrosine-protein kinase let-23;receptor protein-tyrosine kinase)
- snb-1 (Synaptobrevin-1)
- ncl-1 (B box-type domain-containing protein;B-box type zinc finger protein ncl-1;RING-type E3 ubiquitin transferase)
- cgp-1 (GTP-binding protein cgp-1;GTP_EFTU_D3 domain-containing protein)
- unc-103 (Cyclic nucleotide-binding domain-containing protein;Potassium voltage-gated channel unc-103)
- sek-1 (Dual specificity mitogen-activated protein kinase kinase sek-1)
- odr-10 (Serpentine receptor class r-10)
- toca-1 (Transducer of Cdc42-dependent actin assembly protein 1 homolog)
- gnrr-2 (G-protein coupled receptors family 1 profile domain-containing protein)
- tpa-1 (Protein kinase C-like 1)
- sax-1 (Serine/threonine-protein kinase sax-1)
- R11F4.1 (putative glycerol kinase)
- rab-5 (small monomeric GTPase)
- lys-7 (Lysozyme-like protein 7)
- mig-10 (Abnormal cell migration protein 10)
- swt-1 (Sugar transporter SWEET1)
- vhp-1 (Tyrosine-protein phosphatase vhp-1;protein-tyrosine-phosphatase)
- mnk-1 (MAP kinase-interacting serine/threonine-protein kinase mnk-1)
- ida-1 (Receptor-type tyrosine-protein phosphatase-like ida-1)
- egrh-1 (Early growth response factor homolog 1)
- egl-10 (Regulator of G-protein signaling egl-10)
- Y4C6B.2 (Amino acid transporter transmembrane domain-containing protein)
- egl-8 (1-phosphatidylinositol 4,5-bisphosphate phosphodiesterase;1-phosphatidylinositol 4,5-bisphosphate phosphodiesterase beta egl-8;Phosphoinositide phospholipase C)
- sod-4 (Extracellular superoxide dismutase;Superoxide dismutase)
- ubc-8 (UBC core domain-containing protein)
- C38C3.4 (non-specific serine/threonine protein kinase)
- aex-3 (MAP kinase-activating death domain protein)
- cyp-34A9 (CYtochrome P450 family)
- ubc-1 (Ubiquitin-conjugating enzyme E2 1)
- maea-1 (E3 ubiquitin-protein transferase MAEA)
- cdka-1 (Cyclin-dependent kinase 5 activator 1)
- snap-29 (Soluble NSF attachment protein 29)
- rab-14 (Ras-related protein Rab-14)
- dct-1 (NIP3 homolog)
- msi-1 (RNA-binding protein Musashi homolog 1)
- psd-1 (Phosphatidylserine decarboxylase beta chain)
- nhr-49 (NR LBD domain-containing protein;Nuclear hormone receptor family member nhr-49)
- cyp-35B1 (CYtochrome P450 family)
- D2030.2 (ATP-dependent Clp protease ATP-binding subunit clpX-like, mitochondrial)
- sma-10 (Leucine-rich repeats and immunoglobulin-like domains protein sma-10)
- cap-2 (F-actin-capping protein subunit beta)
- glc-1 (Glutamate-gated chloride channel alpha)
- nlp-14 (Neuropeptide-Like Protein)
- daf-3 (Smad protein daf-3)
- scrm-1 (Phospholipid scramblase)
